L-lysine degradation (saccharopine pathway)
Homo sapiens, Biocyc, Enrichment Map gene sets

Identifier: LYSINE-DEG1-PWY

Genes (4):
- DHTKD1 (dehydrogenase E1 and transketolase domain containing 1)
- AADAT (aminoadipate aminotransferase)
- ALDH7A1 (aldehyde dehydrogenase 7 family member A1)
- AASS (aminoadipate-semialdehyde synthase)
